Organism: Candida tropicalis MYA-3404
Source: Gene Ontology annotations
Aspect: biological process
Evidence codes: IEA electronic annotation

Genes annotated directly (1):
- CTRG_03104 (uncharacterized protein): acts upstream of or within, IEA

GO term: mitochondrial proton-transporting ATP synthase complex assembly
The aggregation, arrangement and bonding together of a proton-transporting ATP synthase in the mitochondrial inner membrane.
Identifier: GO:0033615
Parent terms: is a mitochondrial respiratory chain complex assembly; is a proton-transporting ATP synthase complex assembly
